GO term: keratin filament
Species: Homo sapiens
Database: Gene Ontology annotations
Description: A filament composed of acidic and basic keratins (types I and II), typically expressed in epithelial cells. The keratins are the most diverse classes of IF proteins, with a large number of keratin isoforms being expressed. Each type of epithelium always expresses a characteristic combination of type I and type II keratins.
Identifier: GO:0045095
Parent terms: is a intermediate filament
Aspect: cellular component
Evidence codes: IBA biological aspect of ancestor; IDA direct assay; IEA electronic annotation; IPI physical interaction; ISS sequence or structural similarity; NAS non-traceable author statement; TAS traceable author statement

Genes annotated directly (23):
- GPER1 (G protein-coupled estrogen receptor 1): located in, IDA PMID:21149639
- KRT71 (keratin 71): is active in, IBA | located in, IDA PMID:22592156; IPI PMID:32296183; IEA
- KRT3 (keratin 3): is active in, IBA | located in, TAS PMID:9171831; IEA
- KRT18 (keratin 18): is active in, IBA | located in, IPI PMID:10852826; IDA PMID:16424149; IEA
- KRT80 (keratin 80): is active in, IBA | located in, NAS PMID:26181054; IEA
- KRT15 (keratin 15): is active in, IDA (part of keratinocyte progenitor cell) PMID:41511042; IBA
- EPPK1 (epiplakin 1): colocalizes with, ISS | located in, IDA PMID:23398049
- KRT5 (keratin 5): is active in, IBA | located in, IDA PMID:22705788; IDA PMID:7679677; IEA
- SACK1H (scaffolding CK1 anchoring protein H): colocalizes with, IDA PMID:23902688; IBA
- KRT8 (keratin 8): is active in, IBA | located in, IPI PMID:10852826; IEA
- KRT13 (keratin 13): is active in, IBA | located in, IDA PMID:9714826
- KRT25 (keratin 25): is active in, IBA | located in, IPI PMID:32296183
- TCHP (trichoplein keratin filament binding): is active in, IBA | located in, IDA PMID:15731013
- CSNK1A1 (casein kinase 1 alpha 1): colocalizes with, IDA PMID:23902688
- KRT84 (keratin 84): is active in, IBA | located in, IDA PMID:10692104; IEA
- FBF1 (Fas binding factor 1): colocalizes with, IDA PMID:18838552
- KRT1 (keratin 1): is active in, IBA | located in, IPI PMID:27595935; IEA
- KRT86 (keratin 86): is active in, IBA | located in, IPI PMID:32296183; IEA
- KRT4 (keratin 4): is active in, IBA | located in, IDA PMID:21371075; IEA
- KRT36 (keratin 36): is active in, IBA | located in, IPI PMID:32296183
- KRT14 (keratin 14): is active in, IDA (part of keratinocyte) PMID:11724817; IBA | located in, IDA PMID:22705788; IDA PMID:7679677; IEA
- KRT82 (keratin 82): is active in, IBA | located in, IDA PMID:10692104; NAS PMID:26181054; IDA PMID:35145093; IEA
- KRT10 (keratin 10): is active in, IBA | located in, IPI PMID:27595935

Genes annotated directly: is active in, IBA (22):
KRT9 KRT34 LOC100653049 KRT27 KRT23 KRT33B KRT33A KRT20 KRT28 KRT31 KRT32 KRT38 KRT37 KRT17 KRT12 KRT35 KRT26 KRT39 KRT40 KRT16 KRT24 KRT19

Genes annotated directly: located in, IEA (55):
CASP14, KRT87P, KRTAP1-1, KRTAP1-3, KRTAP1-4, KRTAP1-5, KRTAP10-1, KRTAP10-10, KRTAP10-11, KRTAP10-12, KRTAP10-2, KRTAP10-3, KRTAP10-4, KRTAP10-5, KRTAP10-6, KRTAP10-7, KRTAP10-8, KRTAP10-9, KRTAP11-1, KRTAP12-1, KRTAP13-1, KRTAP13-2, KRTAP16-1, KRTAP2-1, KRTAP2-2,
KRTAP2-3, KRTAP2-4, KRTAP24-1, KRTAP25-1, KRTAP26-1, KRTAP27-1, KRTAP29-1, KRTAP3-1, KRTAP3-2, KRTAP3-3, KRTAP4-1, KRTAP4-11, KRTAP4-12, KRTAP4-16, KRTAP4-2, KRTAP4-3, KRTAP4-4, KRTAP4-5, KRTAP4-6, KRTAP4-7, KRTAP4-8, KRTAP4-9, KRTAP5-11, KRTAP9-2, KRTAP9-3,
KRTAP9-4, KRTAP9-6, KRTAP9-7, KRTAP9-9, LOC100996750

Genes annotated directly: is active in, IBA | located in, IEA (16):
- KRT2 (keratin 2)
- KRT6A (keratin 6A)
- KRT6B (keratin 6B)
- KRT6C (keratin 6C)
- KRT7 (keratin 7)
- KRT72 (keratin 72)
- KRT73 (keratin 73)
- KRT74 (keratin 74)
- KRT75 (keratin 75)
- KRT76 (keratin 76)
- KRT77 (keratin 77)
- KRT78 (keratin 78)
- KRT79 (keratin 79)
- KRT81 (keratin 81)
- KRT83 (keratin 83)
- KRT85 (keratin 85)

Complexes and other annotated entities (6):
- Keratin-1 - Keratin-10 dimer complex: located in, IPI PMID:27595935
- Keratin-25 - Keratin-71 dimer complex: located in, IPI PMID:32296183
- Keratin-36 - Keratin-86 dimer complex: located in, IPI PMID:32296183
- Keratin-5 - Keratin-14 dimer complex: located in, IDA PMID:22705788
- Keratin-8 - Keratin-18 dimer complex: located in, IPI PMID:10852826
- Keratin-80- Keratin-82 dimer complex: located in, NAS PMID:26181054
